MFE-319
Homo sapiens, Harmonizome dataset Sanger Dependency Map Cancer Cell Line Proteomics

cell line derived from Endometrial Carcinoma Tumour (Cell Model Passports, SIDM00333)

Link: https://cellmodelpassports.sanger.ac.uk/passports/SIDM00333
Set type: cell line
Association: gene-cell line associations by differential expression of genes across cell lines
Measurement: protein expression by mass spectrometry

Higher abundance (99):
ACIN1, ADAR, APOM, ARL15, ASB7, BCAS2, BMP2K, CADM4, CC2D1B, CDC50A, CDC5L, CHD6, COL1A2, CTSF, DHRS2, DHX38, DNAJB14, EFNB3, EHMT1, ELAVL1, ESRRA, ESYT1, FAM193B, HMG20A, HNRNPC,
HNRNPM, HPSE, HRAS, HSPA5, IGFBP3, IK, ILF2, INPP5D, IPO9, IRF2BP1, KDF1, KHDRBS1, KIAA1217, KNG1, KRI1, LAMB2, LARP4B, LEMD3, LOC105369341, LOC105373349, MATR3, MBD1, MED4, MFAP1, MPDU1,
MTFP1, NIP7, NTHL1, NUP153, NUP98, OCLN, PALM3, PAPOLA, PCDH7, PHIP, PNN, POLR1D, POLR2L, PTK7, PTPRC, RBM22, RBM5, RBM7, RBMXL1, RNPS1, RRM1, SAFB, SAP18, SCAF11, SFSWAP,
SIL1, SLC34A2, SNW1, SON, SPOUT1, STX4, STXBP3, SVIP, TIMM8B, TOMM7, TOR1AIP1, TP53BP1, TPR, VDAC3, VPS72, WIZ, YES1, ZC3H14, ZC3HC1, ZFR, ZMYM3, ZNF384, ZNF48, ZNF638

Lower abundance (99):
AGA UAP1L1 SNU13 RPL13 NRBP1 WDHD1 SAR1B PSMB2 CIMIP2A USP37 RPS15 HYPK NSUN2 TRMT1 FN3KRP SH3GLB2 RABGGTB ARHGDIA RPS11 WDR77 PTPRF POLR3D PSMA6 TRIP13 GSTA3
CCNB1 MARCKS MOCS1 PSMB4 TSG101 RPL35 CORO7 OSBPL10 ACACA DBR1 PSMA7 PCBP3 C11orf16 RNY3P2 NCAPD3 DENND2A PLEKHF2 HSP90AB1 RHOB NCS1 RBM12 LARP1 LOC105371212 CTPS2 RFC3
UBA2 ZNHIT2 IFI30 ENOPH1 SMS HMGN3-AS1 NIT2 KDM3B LRRK1 GDI1 AGL KMT2B CHMP4A EFR3A PPIL2 ARPP19 RPL13A HPCAL1 SRR WNK1 RPS8 FLNA CYP2S1 GGCT WDR89
BRCA2 RPL28 MLXIPL DNAJC2 KATNAL2 TPD52L1 EIF5 ZCRB1 PARD6B COG5 PSMA1 PSMB3 RPL8 DERA VCP ERLEC1 UBR4 CD2BP2 MED18 SCG3 KPNA4 KLF16 PSMB1 TSN
